# flap-structured DNA binding

Organism: Dictyostelium discoideum
Source: Gene Ontology annotations
Aspect: molecular function
Evidence codes: IBA biological aspect of ancestor

Binding to a flap structure in DNA. A DNA flap structure is one in which a single-stranded length of DNA or RNA protrudes from a double-stranded DNA molecule.

Genes annotated directly (1):
- mtmr15 (myotubularin related protein 15): enables, IBA

Identifier: GO:0070336
Parent terms: is a DNA binding
